Organism: Gallus gallus
Source: miEAA, miRBase Seed family mature

microRNAs (1):
gga-miR-1465

microRNA set: UUCAGAG
